Organism: Homo sapiens
Source: Harmonizome dataset GO Biological Process Annotations 2025
Set type: biological process
Association: gene-biological process associations from curated gene annotations
Measurement: association by literature curation

Genes (44):
- SLC25A31 (solute carrier family 25 member 31)
- BCL2 (BCL2 apoptosis regulator)
- TOMM6 (translocase of outer mitochondrial membrane 6)
- TOMM7 (translocase of outer mitochondrial membrane 7)
- ROMO1 (reactive oxygen species modulator 1)
- ABCB10 (ATP binding cassette subfamily B member 10)
- NDUFA13 (NADH:ubiquinone oxidoreductase subunit A13)
- TOMM40 (translocase of outer mitochondrial membrane 40)
- AGK (acylglycerol kinase)
- SPG7 (SPG7 matrix AAA peptidase subunit, paraplegin)
- BNIP3 (BCL2 interacting protein 3)
- TIMM13 (translocase of inner mitochondrial membrane 13)
- TOMM20 (translocase of outer mitochondrial membrane 20)
- BCL2L1 (BCL2 like 1)
- MTCH1 (mitochondrial carrier 1)
- FLVCR1 (FLVCR choline and heme transporter 1)
- MTX2 (metaxin 2)
- STARD3 (StAR related lipid transfer domain containing 3)
- TIMM22 (translocase of inner mitochondrial membrane 22)
- TIMM8A (translocase of inner mitochondrial membrane 8A)
- MTX1 (metaxin 1)
- SLC25A4 (solute carrier family 25 member 4)
- TIMM8B (translocase of inner mitochondrial membrane 8 homolog B)
- TOMM70 (translocase of outer mitochondrial membrane 70)
- TIMM29 (translocase of inner mitochondrial membrane 29)
- SLC25A5 (solute carrier family 25 member 5)
- BAK1 (BCL2 antagonist/killer 1)
- TRMT10B (tRNA methyltransferase 10B)
- SLC25A16 (solute carrier family 25 member 16)
- TIMM10 (translocase of inner mitochondrial membrane 10)
- TIMM9 (translocase of inner mitochondrial membrane 9)
- TOMM22 (translocase of outer mitochondrial membrane 22)
- PPIF (peptidylprolyl isomerase F)
- SLC25A20 (solute carrier family 25 member 20)
- SAMM50 (SAMM50 sorting and assembly machinery component)
- HSP90AA1 (heat shock protein 90 alpha family class A member 1)
- BAD (BCL2 associated agonist of cell death)
- TOMM5 (translocase of outer mitochondrial membrane 5)
- MTCH2 (mitochondrial carrier 2)
- TIMM10B (translocase of inner mitochondrial membrane 10B)
- HSPA4 (heat shock protein family A (Hsp70) member 4)
- SLC25A24 (solute carrier family 25 member 24)
- PMAIP1 (phorbol-12-myristate-13-acetate-induced protein 1)
- SLC25A13 (solute carrier family 25 member 13)

Gene set: mitochondrial transport
Transport of substances into, out of or within a mitochondrion. (Gene Ontology, GO_0006839)
Link: http://amigo.geneontology.org/amigo/term/GO:0006839
